GO term: behavioral fear response
Species: Bos taurus
Database: Gene Ontology annotations
Description: An acute behavioral change resulting from a perceived external threat.
Identifier: GO:0001662
Synonyms: behavioural fear response
Parent terms: is a behavioral defense response; is a fear response
Aspect: biological process
Evidence codes: IBA biological aspect of ancestor; IEA electronic annotation

Genes annotated directly (1):
- F1MNY9: involved in, IBA; IEA

Genes annotated directly: involved in, IEA (4):
- HTR1A (5-hydroxytryptamine receptor 1A)
- A0AAA9SBU1
- DEAF1 (DEAF1 transcription factor)
- MAPK8IP2 (mitogen-activated protein kinase 8 interacting protein 2)
